Disease: Absent Patella
Species: Homo sapiens
Database: Rat Genome Database disease ontology annotations
Identifier: DOID:9006120
Synonyms: Familial absence of the patella; Familial aplasia of the patella; Patella aplasia-hypoplasia; PTLAH
Parent terms: is a Musculoskeletal Abnormalities
Evidence codes: IAGP association of genotype and phenotype

Genes annotated directly (1):
- FLNB (filamin B): IAGP from ClinVar PMID:25741868
